# Small intestine cancer

Organism: Homo sapiens
Source: Enrichr library Rare Diseases AutoRIF ARCHS4 Predictions
Set type: genes associated with a disease
Resource: https://amp.pharm.mssm.edu/geneshot/

Genes (200):
ARHGEF16, CDHR5, NR1I2, NOP9, FAM3D, LASP1, SELENOP, MOGAT2, DMBT1, SI, KLF13, ISY1-RAB43, BLTP2, ABCC1, VIL1, ANXA11, GUCA2A, SRRM2, TMEM127, CERS2, CHMP4B, PHGR1, LGALS4, PIM3, MUC17,
NHERF4, PLS1, PTPRH, DEFA6, SLC5A1, STAT6, MEP1A, TAOK2, MYO5B, ISX, GBA3, CDHR2, OLFM4, MAPKAPK2, TMIGD1, GMDS, TRIM25, CNOT1, PCK2, LAMP1, MGAT1, SLC38A10, FURIN, EPCAM, TMEM54,
NUCB1, CLDN7, PACSIN2, ARFGEF2, ZDHHC5, SLC39A5, MISP, ACE2, HKDC1, KDM2A, USH1C, KRT20, U2AF2, PCNX3, CANT1, DPEP1, HSD11B2, SEC16A, CDH17, SDF4, ELF4, SP1, XPNPEP2, MVP, ERF,
PLXNB2, CDC42EP5, RAPGEF1, ANPEP, BTNL3, LRP10, SMG5, TJP2, TNIP1, SEPHS2, TEP1, MUC3A, PLA2G2A, FUT3, FABP1, HTT, CDX1, PARP4, TGOLN2, TNFRSF14, CLCA1, PHRF1, ALDOB, ATXN2L, TRIP12,
NFKB2, B3GNT3, FAM120A, KCNQ1, UPF1, MGAT4B, GUCY2C, TMBIM1, KIAA2013, NR1H4, RRBP1, MYO9B, TRAPPC10, STK24, GNA11, CCL15-CCL14, EPS8L3, ACSL5, MYO1A, USP12, VILL, CDX2, AMN, ACIN1, MINK1,
HNRNPUL1, TMEM63B, TPCN1, SDCBP2, TICAM1, TSPAN8, AKR7A3, PRSS8, ARHGEF11, AKT1, KDM5C, ADAR, CLRN3, ZG16, OGFR, SEC16B, GAK, MUC13, ANO9, ATP1A1, ENTPD8, C1orf115, GPA33, CMTR1, MYO1D,
CAPN5, MTMR11, CREB3L3, CES2, TMEM259, ANAPC2, RELB, SLC9A3, ARHGEF2, ADAMDEC1, BCL3, RAB35, FBRS, IL13RA1, CYP4F12, HNF4A, SUPT6H, KHNYN, AOC1, BTNL8, MLEC, SBNO2, APH1A, KHK, PI4K2B,
MTTP, DNM2, TBC1D2B, FCGBP, RNF19B, MOGS, TM9SF3, PPP6R1, ZC3H12A, REXO1, ENPEP, ARHGEF18, INF2, PRAP1, TDP2, MYH14, SEPTIN9, ESRRA, SLC6A19, DGAT1, ST14, CTNND1, PLCB3, CASP5, PRR15L
